Organism: Rattus norvegicus
Source: Gene Ontology annotations
Aspect: biological process
Evidence codes: ISO sequence orthology

Genes annotated directly (1):
- Insl3 (insulin-like 3): involved in, ISO

Further genes annotated to more specific terms (13):
- Asmt (acetylserotonin O-methyltransferase)
- Cited2 (Cbp/p300 interacting transactivator with ED-rich tail 2)
- Dhx37 (DEAH-box helicase 37)
- Dmrt1 (doublesex and mab-3 related transcription factor 1)
- Eif2s3y (eukaryotic translation initiation factor 2, subunit 3, structural gene Y-linked)
- Nr5a1 (nuclear receptor subfamily 5, group A, member 1)
- Sema3a (semaphorin 3A)
- Sox9 (SRY-box transcription factor 9)
- Sry (sex determining region Y)
- Sry3b2 (sex-determining region Y protein 3B2)
- Wnt4 (Wnt family member 4)
- Wt1 (WT1 transcription factor)
- Zfpm2 (zinc finger protein, multitype 2)

GO term: regulation of male gonad development
Any process that modulates the frequency, rate or extent of male gonad development.
Identifier: GO:2000018
Synonyms: regulation of testicular development; regulation of testis development
Parent terms: is a regulation of gonad development
Regulates: regulates male gonad development
Child terms with annotated genes: negative regulation of male gonad development (2); positive regulation of male gonad development (11)
